phosphatidylinositol-3,4-bisphosphate 3-phosphatase activity
Bos taurus, Gene Ontology annotations

Catalysis of the reaction: 1-phosphatidyl-1D-myo-inositol 3,4-bisphosphate + H2O = 1-phosphatidyl-1D-myo-inositol 4-phosphate + phosphate.

Identifier: GO:0051800
Parent terms: is a phosphatidylinositol-3,4-bisphosphate phosphatase activity
Aspect: molecular function
Evidence codes: IEA electronic annotation

Genes annotated directly (1):
- PTEN (phosphatase and tensin homolog): enables, IEA
